# K562 cell line, Blood

Organism: Homo sapiens
Source: singleCellBase
Tissue: Blood

Markers, PMID 30612741 (4):
HBE1, UQCRQ4, BTF3, ATP5IF1

Papers: A Genome-wide Framework for Mapping Gene Regulation via Cellular Genetic Screens
